Organism: Canis lupus familiaris
Source: Gene Ontology annotations
Aspect: biological process
Evidence codes: IBA biological aspect of ancestor; IEA electronic annotation

Genes annotated directly (1):
- TENT4A (terminal nucleotidyltransferase 4A): involved in, IBA; IEA

Genes annotated directly: involved in, IEA (10):
- CSTF3 (cleavage stimulation factor subunit 3)
- MTPAP (mitochondrial poly(A) polymerase)
- PAPOLA (poly(A) polymerase alpha)
- PAPOLB (poly(A) polymerase beta)
- PAPOLG (poly(A) polymerase gamma)
- TENT2 (terminal nucleotidyltransferase 2)
- TENT4B (terminal nucleotidyltransferase 4B)
- TUT1 (terminal uridylyl transferase 1, U6 snRNA-specific)
- TUT4 (terminal uridylyl transferase 4)
- TUT7 (terminal uridylyl transferase 7)

Further genes annotated to more specific terms (82):
A0A8I3N2N4, A0A8I3N710, A0A8I3NJH8, A0A8I3P2I6, A0A8I3P6U7, A0A8I3PB68, A0A8I3PDN4, A0A8I3PWM5, A0A8I3S188, ANGEL2, CLP1, CPSF1, CPSF2, CPSF3, CPSF4, CPSF7, CSTF1, CSTF2, CSTF2T, DKC1, ELAC1, ELAC2, ERI1, ERI2, EXOSC1,
EXOSC10, EXOSC2, EXOSC3, EXOSC4, EXOSC5, EXOSC6, EXOSC7, EXOSC8, EXOSC9, FBL, FBLL1, FIP1L1, HSD17B10, INTS1, INTS11, INTS12, INTS14, INTS2, INTS5, INTS6, INTS6L, INTS7, INTS8, INTS9, LARP7,
LEO1, LOC100856611, LOC119866623, LOC119876134, LSM10, LSM11, MBLAC1, NUDT21, PAF1, PARN, PCF11, PNLDC1, PNPT1, PTCD1, REXO1, REXO6, RPRD1A, RPRD1B, RPRD2, RPS21, SLBP, SLBP2, SSB, SSU72, SUPV3L1,
TOE1, TRMT10C, TRNT1, USB1, WDR33, ZCCHC8, ZNF473

GO term: RNA 3'-end processing
Any process involved in forming the mature 3' end of an RNA molecule.
Identifier: GO:0031123
Synonyms: RNA 3' end processing
Parent terms: is a RNA processing
Child terms with annotated genes: mitochondrial RNA 3'-end processing (8); mRNA 3'-end processing (38); rRNA 3'-end processing (15); sno(s)RNA 3'-end processing (10); snRNA 3'-end processing (25); tRNA 3'-end processing (7); regulatory ncRNA 3'-end processing (2); co-transcriptional RNA 3'-end processing, cleavage and polyadenylation pathway (9)
